Organism: Drosophila melanogaster
Source: FlyEnrichr library GO Biological Process GeneRIF Predicted zscore
Set type: genes predicted for the term from their co-expression with genes already linked to it

Genes (28):
Snr1, HDAC1, Uba2, pont, thoc5, ball, asun, U2af50, polo, Pbp49, Bub3, Gen, pav, CSN6, Ote, BubR1, pch2, Caf1-55, asl, IntS14, Su(var)205, rept, His2Av, sub, Prp40,
Prp19, atms, Klp67A

Gene list: female meiosis sister chromatid cohesion (GO:0007066)
